# Congenital Epicanthus

Organism: Homo sapiens
Source: Enrichr library DisGeNET
Set type: genes associated with a disease
Resource: https://www.disgenet.org

Genes (254):
CCDC88A, CLIP2, MAPRE2, FLI1, LONP1, UNC80, EXT2, RAB23, GP1BB, EEF1A2, SPRED1, LIG4, MEGF8, DYNC2I2, HECW2, WDR19, SOX18, MECP2, NOTCH2, EIF2AK3, PRDM16, MED25, BMPER, ZNF592, ALX3,
NF1, RPS6KA3, BUB1, DYNC2H1, RECQL4, ATP6V0A2, SOX5, EZH2, PEX1, CHRNG, RET, ZBTB24, HNRNPH2, BMP15, ACTG1, ZBTB18, SEMA5A, IFT43, SHANK3, UFD1, PEX13, PEX26, KCNAB2, TUBB, YWHAE,
NAA10, BRAF, CHRND, ADAMTS2, FOXG1, MYMK, ALDH6A1, HIBCH, CBL, RFC2, ELN, RB1, RAB3GAP2, RERE, MAB21L2, PRKAR1A, ITGA8, KIF7, PEX3, CSNK2A1, ZNF148, RPS23, ARID1B, ROR2, KMT2A,
CPLX1, NANS, FZD2, CTNND2, PEX10, RPS28, GNPTAB, EP300, SIN3A, UQCC2, CERT1, MAN2B1, INPP5E, AFF2, MYH3, LIMK1, WNT7A, PREPL, GPC6, FIBP, FBXL4, PRMT7, HELLS, PEX6, SHROOM4,
ZDHHC15, HSD17B4, GABRD, NELFA, ACOX1, GATA1, PIK3CA, PEX19, EFTUD2, GTF2IRD1, KIF1A, ZNHIT3, ZNF469, GTF2I, PLOD1, VPS33A, CCBE1, GREB1L, HRAS, RSPRY1, GNE, GPC4, KAT6A, PHF21A, BUB1B,
QARS, JMJD1C, TBX1, KCNJ8, PAFAH1B1, DVL1, COL3A1, MLXIPL, TBL2, XRCC4, PIEZO2, TOE1, ALG3, BAZ1B, DLX4, TMEM237, SLC17A5, SLC25A24, GPC3, MED12, WNT5A, TRIP13, SEC24C, DNMT3B, PEX14,
BUB3, RREB1, GLIS3, KCNH1, PALB2, PTCH1, DIS3L2, LETM1, EBF3, ADAMTS3, CEP57, SEPTIN9, DDX11, NBAS, CHD4, HIRA, SIM1, PTPN11, BCL11A, ARVCF, AHI1, HBA1, SALL4, PEX11B, SKI,
TWIST2, COL5A2, MAP2K2, SPECC1L, SNRPB, KANSL1, MYCN, PEX16, COL5A1, CTBP1, B4GALT7, FGF20, AMER1, DPH1, IFT52, EBP, SHOC2, ACTB, IFT80, TMCO1, OFD1, PIGL, CD96, FGFRL1, BMP2,
SLC3A1, NSDHL, RAF1, TCTN3, DYNC2I1, PDHX, CHAMP1, PQBP1, DHCR7, LRRC8A, GJA1, RIT1, ATRX, SOS1, CHRNA1, HNRNPU, TRAPPC9, MAP2K1, HBA2, NSUN2, DCHS1, FOXL2, HIC1, PEX12, PEX5,
COMT, LMBRD1, CDK13, COL1A1, UBE3B, NXN, FGFR1, ALDOA, CREBBP, KRAS, NSD2, DVL3, PIGN, SNX14, CASK, PEX2, ABCC9, WDR73, WDR35, GATA4, B3GALT6, ALX4, IFT122, KIF11, CPLANE1,
COL11A1, DYNC2LI1, FAT4, SC5D
